Phenotype: Pear-shaped nose
Species: Homo sapiens
Database: Human Phenotype Ontology gene annotations
Identifier: HP:0000447
Parent terms: is a Abnormal nasal morphology

Genes with this phenotype in their diseases (3):
- TRPS1 (transcriptional repressor GATA binding 1): trichorhinophalangeal syndrome type I (OMIM:190350); trichorhinophalangeal syndrome, type III (OMIM:190351)
- KANSL1 (KAT8 regulatory NSL complex subunit 1): Koolen-de Vries syndrome (OMIM:610443, 18/22)
- POGZ (pogo transposable element derived with ZNF domain): intellectual disability-microcephaly-strabismus-behavioral abnormalities syndrome (OMIM:616364, 14/22)
